Organism: Homo sapiens
Source: DisGeNET, all sources
Class: Finding

Score 0.1 to 0.3 (9):
- COL1A1 (collagen type I alpha 1 chain)
- COL2A1 (collagen type II alpha 1 chain)
- DYRK1A (dual specificity tyrosine phosphorylation regulated kinase 1A)
- IGF2 (insulin like growth factor 2)
- KCNA1 (potassium voltage-gated channel subfamily A member 1)
- LMNA (lamin A/C)
- PEX6 (peroxisomal biogenesis factor 6)
- ZMPSTE24 (zinc metallopeptidase STE24)
- H19 (H19 imprinted maternally expressed transcript)

Disease: Craniofacial disproportion
UMLS: C1867114
